Organism: Homo sapiens
Source: Harmonizome dataset CCLE Cell Line Gene Mutation Profiles
Set type: cell line
Association: gene-cell line associations by mutation of gene in cell line
Measurement: gene mutation by hybrid capture sequencing

Genes (70):
ETV1, CDK18, PRKDC, NIPBL, TRPS1, KAT6B, CEP43, TTN, VEGFC, TNK2, ILK, TLK1, PDGFRA, MAML3, CREB3L2, NFATC1, RECQL4, FGFR3, IRF4, ROBO1, ALPK1, ADAM28, NR1H2, CLTCL1, NEK3,
CDK14, GUCY2C, MAP3K14, PI4KB, DDR2, PAX3, CIITA, ADAM17, HIF1A, PI4KA, HNF1A, GLYATL2, RPS6KA5, CDK11B, FLI1, RASA1, CTBP2, EIF4E, DNAH8, BCR, MAP3K1, FLT4, XPO4, MTMR11, BUB1,
CTSV, TP63, DICER1, COQ8A, STK31, AKAP9, NCAM1, AKAP12, MAF, NCOA3, CXCL12, TBX22, EP300, TMEM123, ITPR2, DNMT3B, ADGRG4, BRD4, CUBN, KLK7

Gene set: TE159T
disease: rhabdomyosarcoma (Cell Line Ontology, CLO_0009292)
